Cell type: peripheral nervous system, prostate female
Species: Homo sapiens
Database: Human Reference Atlas ASCT+B tables
Located in: peripheral nervous system
Organ: prostate female

Gene markers (6):
- APOD (apolipoprotein D)
- CDH19 (cadherin 19)
- CXCL14 (C-X-C motif chemokine ligand 14)
- NGFR (nerve growth factor receptor)
- NRXN1 (neurexin 1)
- S100B (S100 calcium binding protein B)
